# activation of protein kinase activity

Organism: Homo sapiens
Source: miEAA, miRPathDB GO Biological process mature

microRNAs (52):
hsa-miR-130a-3p, hsa-miR-24-3p, hsa-miR-195-5p, hsa-miR-892b, hsa-miR-200c-3p, hsa-miR-125b-5p, hsa-miR-424-5p, hsa-miR-196b-5p, hsa-miR-146a-5p, hsa-miR-214-3p, hsa-miR-9-3p, hsa-miR-145-5p, hsa-miR-378a-3p, hsa-miR-6838-5p, hsa-miR-29b-3p, hsa-miR-548e-5p, hsa-miR-125a-5p, hsa-miR-451a, hsa-miR-140-5p, hsa-miR-200b-3p, hsa-miR-429, hsa-miR-133b, hsa-miR-101-3p, hsa-miR-4260, hsa-miR-205-5p,
hsa-miR-185-5p, hsa-miR-199a-5p, hsa-miR-19a-3p, hsa-miR-576-5p, hsa-miR-128-3p, hsa-miR-422a, hsa-miR-206, hsa-miR-199a-3p, hsa-miR-3150a-3p, hsa-miR-410-3p, hsa-miR-4799-5p, hsa-miR-3191-5p, hsa-miR-181a-5p, hsa-miR-126-3p, hsa-miR-152-3p, hsa-miR-7-1-3p, hsa-miR-203a-3p, hsa-miR-497-5p, hsa-miR-34a-5p, hsa-miR-6825-5p, hsa-miR-15b-5p, hsa-miR-132-3p, hsa-miR-6763-5p, hsa-miR-668-3p, hsa-miR-21-5p,
hsa-miR-96-5p, hsa-miR-376c-3p
